retinitis pigmentosa 70
Caenorhabditis elegans, Alliance of Genome Resources disease annotations

A retinitis pigmentosa that has material basis in mutation in the PRPF4 gene on chromosome 9q32.

Identifier: DOID:0110392
Synonyms: PRPF4-related condition; RP70
Parent terms: is a autosomal dominant disease; is a retinitis pigmentosa
Evidence codes: IEA electronic annotation

Associated genes (1):
- prp-4 (Pre-mRNA processing factor 4 (PRP4)-like domain-containing protein): implicated via orthology, IEA based on PRPF4 (Hsa)
